# epidermal cell division

Organism: Rattus norvegicus
Source: Gene Ontology annotations
Aspect: biological process
Evidence codes: ISO sequence orthology

Any process resulting in the physical partitioning and separation of an epidermal cell, any of the cells making up the epidermis, into daughter cells.

Genes annotated directly (1):
- Tp63 (tumor protein p63): acts upstream of or within, ISO

Identifier: GO:0010481
Parent terms: is a cell division
